neural tissue regeneration
Homo sapiens, Gene Ontology annotations

The regrowth of neural tissue following its loss or destruction.

Identifier: GO:0097719
Parent terms: is a tissue regeneration
Aspect: biological process
Evidence codes: IEA electronic annotation

Genes annotated directly (1):
- VPS54 (VPS54 subunit of GARP complex): involved in, IEA
